Organism: Rattus norvegicus
Source: Gene Ontology annotations
Aspect: biological process
Evidence codes: IEA electronic annotation; IMP mutant phenotype; ISO sequence orthology; ISS sequence or structural similarity

Genes annotated directly (8):
- Kif5a (kinesin family member 5A): involved in, IMP PMID:23576431; IEA
- Kif5c (kinesin family member 5C): involved in, IMP PMID:23576431; IEA
- Rab27b (RAB27B, member RAS oncogene family): involved in, IMP PMID:21775604
- Mapk8ip3 (mitogen-activated protein kinase 8 interacting protein 3): involved in, IMP PMID:21775604; IEA; ISO
- Dlg2 (discs large MAGUK scaffold protein 2): involved in, ISO
- Kif5b (kinesin family member 5B): involved in, IMP PMID:23576431; IEA
- Map1a (microtubule-associated protein 1A): involved in, ISO
- Hspb1 (heat shock protein family B (small) member 1): involved in, ISS; ISO

Further genes annotated to more specific terms (1):
Neto1

GO term: anterograde axonal protein transport
The directed movement of proteins along microtubules from the cell body toward the cell periphery in nerve cell axons.
Identifier: GO:0099641
Parent terms: is a anterograde axonal transport; is a axo-dendritic protein transport; is a protein localization to presynapse
Child terms with annotated genes: anterograde axonal transport of neurotransmitter receptor complex (1)
